type 2 metabotropic glutamate receptor binding
Mus musculus, Gene Ontology annotations

Binding to a type 2 metabotropic glutamate receptor.

Identifier: GO:0031799
Parent terms: is a G protein-coupled glutamate receptor binding
Aspect: molecular function
Evidence codes: IEA electronic annotation; ISO sequence orthology

Genes annotated directly (1):
- Nherf1 (NHERF family PDZ scaffold protein 1): enables, IEA; ISO
